Transcription factor: NKX2-2 (NK2 homeobox 2)
Species: Homo sapiens
Database: ChEA3 tissue library, skin
Content: genes co-expressed with the factor in samples of this tissue

Co-expressed genes (300):
TMEM132E, RP11-93O17.1, SCGN, GM2AP1, REXO1L8P, GPR6, AF228730.13, TLX3, AKAIN1, POU4F3, RCC2P5, CD5L, VN1R34P, IGLCOR22-2, INSM1, MTATP6P20, CTD-3187F8.12, GRAMD4P1, TP73, RP11-478B11.2, RP11-272P10.3, RCC2P3, GEMIN8P3, TRBV25OR9-2, RP11-49P4.7,
RXFP3, USH1C, KRT20, NSG2, TRBV24OR9-2, DUSP5P2, SPIC, HPCA, PCP4, KRTAP10-13P, LHX3, FOXN4, RPL5P16, TMEM74, GFI1, TSNAX-DISC1, DNTT, NEFM, UNCX, CDK5R2, ENTPD8, GBX1, RP11-667M19.5, MTND3P10, GCNT1P2,
RP11-546B8.6, C10orf120, NHLH1, MYT1, GUSBP8, CIMIP2C, NEFL, RP11-352B15.5, NTMT2, LACTBL1, RP11-147B8.1, UBE2MP1, CTC-490E21.12, CTD-2012B7.1, ECEL1, ADAM11, FMO8P, SYN2, MTCL3, CBFA2T3, RP11-112J1.3, KCNH6, RIMBP2, ATOH1, CTC-447K7.1,
RP11-463C8.4, YBX2P1, GRIN3A, MNX1, CICP5, SLC6A3, KAAG1, GOLGA8UP, SHISA8, PARP1, NLRP9P1, AVIL, ELAVL4, KCNQ4, TSSK1A, MYO15A, ACTL6B, RP11-289I10.2, BRD9P2, XKR7, E2F6P4, ESRRG, USH2A, CPLX1, CRYBA2,
NKX2-5, POU4F1, PRDM13, GATA4, CHGA, KCNC1, KMT5AP1, HMX1, PAX2, UTS2R, RPSAP48, RHOXF1P3, NRXN1, PRPH, CDX2, ADRA2C, BARHL1, HOXD13, RCC2P6, HOXB9, HEPACAM2, SPDYC, CHCHD2P9, LBX1, SEZ6L,
CADM1, RP11-514O12.4, AMOT, BARHL2, RPS2, CLEC18C, RP6-24A23.6, HEY1, MANEAL, CNIH2, DTX1, DCANP1, CTC-457E21.4, ATP2B2, NEUROD6, PPIAP31, CSH1, RP5-875O13.7, SEZ6, DCX, USP1, KIF19, AL021546.6, TMEM179, GON4L,
CRYGD, IRS4, OR7E90P, KCNK13, CACNA1B, RADX, ZSWIM5P1, RP11-701H24.9, SMC1A, RP11-345F18.1, RP5-837I24.1, SPINK2, RP11-38O23.4, GNAO1, OR5K2, RPA2, BCOR, PDX1, RP11-214K3.5, RBBP4, RP4-669B10.6, ZNF768, DIS3L2P1, RADIL, CHRNB2,
RP11-216M21.8, ALKAL1, RPRM, TOMM20, MLNR, P2RX2, CHRNA3, DACH1, SLIT1, DHFR, SLAIN1, LGMNP1, SYT13, GALNT13, EEF1A2, EXO1, CDC25A, SMTNL2, RP11-384B12.3, MGAT3, IQSEC3, GADD45G, TBX20, AC016700.4, EMID1,
NKX2-4, ANKRD26P3, SLC4A1, CBX3P9, PCSK2, SPPL2B, RP11-415I12.2, PDXP, MAPK8IP2, RPS4X, ZNF703, ISLR2, HES6, GFRA2, C19orf81, NCAPD3, DMRTB1, NDUFV3, SLITRK1, CALCB, CCNL1, DISP3, ASCL1, IGLVIVOR22-1, NUP133,
PLPPR1, ADORA1, HS6ST2, ZCCHC12, PKDREJ, ANP32A, GDI1, VDAC1P8, CARMIL2, FOXRED2, MTMR8, RP11-467L19.11, TRPM2, CSNK1E, GPC5, PYCR2, RP13-122B23.9, LRFN1, RPL4, DIPK1B, CELSR3, DTL, RP11-530N7.2, PFN1P1, PPP1R8,
MAZ, PNMA8A, ONECUT2, FEM1A, CSPG5, FOXJ1, RPL39, HOXA5, CDC7, GRIN1, GPR158, KCNJ4, ATP6V0E2, COL9A2, CNR1, CKB, NOP56, NKX3-2, ELP1, RNF138, BEND5, RBBP7, PDIA2, SERBP1, ZNF859P,
GSTM3P1, CRHR1, EPHA7, HDAC1, FAF1, TMEM59L, PHB1P13, HTATSF1, BPIFB6, KCNH2, SLC35D3, VWA5B2, RHOXF1P1, AK2, SMIM45, BTN3A2, TAS2R2, RP11-456J20.1, CDH23, FAM184B, ACTG1P4, FUZ, NCALD, AURKB, ESX1
